Acute myeloblastic leukemia with maturation
Homo sapiens, Orphanet rare diseases and associated genes

A rare, acute myeloid leukemia characterized by evidence of granulocytic maturation and more than 20% of blast cells in the bone marrow and/or peripheral blood. The maturing non-blast granulocytic cells account for greater than or equal to 10% and monocytic cells less than or equal to 20% of the bone marrow cells. Various degrees of anemia, thrombocytopenia, or pancytopenia are present. Frequent clinical manifestations include fatigue, fever, bleeding disorders, and organomegaly, especially hepatosplenomegaly.

Identifier: ORPHA:98834
Parent terms: is a Unclassified acute myeloid leukemia; is a Pediatric acute myeloid leukemia

Associated genes (3):
- FLT3 (fms related receptor tyrosine kinase 3): disease-causing somatic mutation(s), PMID:22338050
- NPM1 (nucleophosmin 1): disease-causing somatic mutation(s), (not yet assessed) PMID:22338050
- KIT (KIT proto-oncogene, receptor tyrosine kinase): disease-causing somatic mutation(s), (not yet assessed) PMID:22338050 PMID:20425418
